# ZNF781 (zinc finger protein 781 (pseudogene))

Organism: Homo sapiens
Source: ChEA3 tissue library, prostate
Content: genes co-expressed with the factor in samples of this tissue

Co-expressed genes (300):
TMEM82, GAPDHP74, SCB-64M4.1, RP11-76N22.1, MTND2P29, LRRC37A12P, POU3F1, MYBPHL, CCDC172, ARL5AP3, AC004158.1, CROCCP1, RP11-26H16.1, RP1-159A19.3, NDUFB4P8, RP11-414C16.1, RP4-758J24.4, RP5-891H21.5, RP11-163G10.4, SNRPFP2, RP11-54O7.10, NBPF6, RP11-216N21.2, RP11-223J15.2, RP11-345P4.11,
KNCN, RPL7P7, RP4-700A9.1, TLR12P, AADACL4, AC138035.3, RP4-603I14.3, RP4-714D9.4, RPL23AP19, CCNB1IP1P1, AP001052.1, HSPB9, RP11-456J20.1, GUCA2A, CRIPTO3, RPL15P1, RP13-279N23.2, RP11-429P3.2, CYLC2, PSAT1P3, AMY2A, RP4-609E1.2, AL357140.1, SAMD7, RP11-386I14.2,
HSFY1, GAPDHP27, RPL34P1, CATSPER4, HMGB3P10, RP11-431K24.2, EEF1GP7, RP11-342M1.7, CT55, DNAJC19P7, AC243945.1, USP9YP4, PLA2G12AP1, NT5C1A, GLRA2, CLEC4C, HTR6, TTC9B, HSPE1P27, ADGRF5P1, RP11-927P21.9, FSHR, STARD6, RP11-157D18.2, BRI3P1,
RP13-15M17.1, PSG5, RP11-40H20.5, RP11-422P24.9, RPS26P31, RP5-1115A15.2, SLC25A6P3, RPL23AP85, NGF, RP11-310N16.1, RP11-475E11.9, RP4-533D7.3, GTF2IRD2P1, CHIAP3, RP11-496D1.2, RP11-430L17.1, ANAPC10P1, TPI1P1, CARM1LP, RP1-130L23.1, RP5-882O7.1, HSPE1P10, C8orf74, RP11-486A14.1, RP11-184I16.3,
RP11-404P21.8, CELA3B, FAAH, RP11-305E17.4, RP11-82H13.2, NBPF4, RBMX2P3, WFDC12, GJA4, NENFP1, RP11-91A18.1, CFL1P3, UNC45B, FTLP10, RP4-654C18.1, AC093826.1, TAS1R1, RP1-224A6.8, UOX, AL355480.3, MSH4, MAGEB10, TARM1, RASGRF1, GABRD,
CALR4P, ESPNP, PGBP, RAET1E, VDAC2P3, CROCCP4, RP11-330C7.3, PSORS1C1, RP4-657E11.10, RP11-624J6.2, SPATA32, TSPAN16, RP11-201O14.2, RP5-882O7.4, OXCT2P1, RPS26P47, RP11-132G19.3, RPL6P2, PRSS40A, CTD-3105H18.18, TIE1, BTBD6P1, HMGN2P15, GRM1, CACNA1F,
TMEM240, HES4, OR8S1, HSD3B2, ELAVL4, RP11-96L14.7, CLCN3P1, PRF1, CDCP2, RP11-496H15.2, ACAP3, RP11-446E24.4, ZNF859P, RP11-872D17.8, CELA3A, GLRA1, MAP1LC3BP1, CTC-543D15.1, RP1-134O19.3, LRRC37A5P, LDHC, SRSF12, GEMIN8P4, CLEC17A, MEAF6,
AC073476.1, DRD4, EPS8L3, PKMP1, PGAM1P11, SLC2A7, GRK7, RP11-346M5.1, HEYL, CHD5, CELA2A, RP4-665N4.4, RP4-591B8.2, AKNAD1, RP11-376N17.4, RP11-487E1.2, RP4-713B5.2, ADAM1B, AGBL4, UBE2V2P3, MTND5P12, ARHGEF10L, RP11-426L16.10, RP3-423B22.5, CELA2B,
CD300LD, ADGRL4, AC016142.1, AC104981.1, AL133335.1, RP11-5P18.1, SCNN1D, RP5-1056L3.3, RP5-994D16.12, IARS2P1, RPL23AP17, PROK1, TNFRSF4, DYNLT5, ZBTB48, RPL7P8, OLA1P2, SNTG1, DLGAP3, FCN3, TAFA3, RP4-631H13.6, HES5, HNRNPA1P68, MTND2P28,
C1orf167, MMP23B, ZBP1, TMEM278, RP11-368J21.3, DMBX1, CROCC, SEC14L5, A3GALT2, UBL4B, ISLR2, AC010886.2, RP11-77K12.7, INTS11, FAM178B, NDST3, RP11-1021N1.1, CASZ1, CPLX4, APOF, LRRC10, BMP8B, RP4-633I8.3, RP5-961K14.2, RP11-312B8.2,
RP4-730K3.3, BSND, FANK1, ACTG1P20, PRDM16, SCARF1, SPCS2P4, C10orf67, HSD3BP5, DNAI3, CD164L2, MKNK1, TMEM61, AJAP1, FAM43B, UBE2FP3, GSTT4, AKR7A3, TEX38, OXCT2, AZIN2, SLC45A1, LYL1, GIPC2, RP4-740C4.5,
RP11-33O4.2, MPL, TTLL10, CAPN11, AC010287.1, KANK4, FAM167B, MIB2, TTBK1, SEPTIN14P19, GPR3, CNKSR1, L1TD1, DISP3, SLC6A17, CTB-159G17.3, RPL23AP90, RP4-803A2.2, RP1-39G22.4, CCDC163, FBXO44, PRORY, ZNF684, CLCNKA, CTD-2542C24.2
